Phenotype: decreased salivation
Species: Mus musculus
Database: Mouse Genome Informatics, Mammalian Phenotype annotations of single-gene genotypes
Description: reduction in the flow, secretion, or amount of saliva
Identifier: MP:0000623
Synonyms: hyposalivation; reduced salivation; sialoschesis
Parent terms: is a abnormal fluid regulation; is a abnormal salivary gland physiology
Child terms with annotated genes: xerostomia (2)

Genes whose perturbation gives this phenotype (15):
- Fgf10 (fibroblast growth factor 10): Fgf10<tm1Wss>/Fgf10<+> PMID:26321752
- Chrm3 (cholinergic receptor, muscarinic 3, cardiac): Chrm3<tm1Mmt>/Chrm3<tm1Mmt> PMID:15146045; Chrm3<tm1Mmt>/Chrm3<tm1Mmt> PMID:10944224
- Il2 (interleukin 2): Il2<tm1Hor>/Il2<tm1Hor> PMID:17207605
- Oprk1 (opioid receptor, kappa 1): Oprk1<tm1Kff>/Oprk1<tm1Kff> PMID:9463367
- Bbs2 (Bardet-Biedl syndrome 2): Bbs2<tm1Vcs>/Bbs2<tm1Vcs> PMID:15539463
- Bbs4 (Bardet-Biedl syndrome 4): Bbs4<tm1Vcs>/Bbs4<tm1Vcs> PMID:15539463
- Slc9a1 (solute carrier family 9 (sodium/hydrogen exchanger), member 1): Slc9a1<tm1Smb>/Slc9a1<tm1Smb> PMID:11358967
- Il2ra (interleukin 2 receptor, alpha chain): Il2ra<tm1Dw>/Il2ra<tm1Dw> PMID:17207605
- Chrm5 (cholinergic receptor, muscarinic 5): Chrm5<tm1Yeo>/Chrm5<tm1Yeo> PMID:11900778
- Trpc1 (transient receptor potential cation channel, subfamily C, member 1): Trpc1<tm1Lbi>/Trpc1<tm1Lbi> PMID:17956991
- E2f1 (E2F transcription factor 1): E2f1<tm1Meg>/E2f1<tm1Meg> PMID:15470032
- Nkx3-1 (NK3 homeobox 1): Nkx3-1<tm1Hha>/Nkx3-1<tm1Hha> PMID:10906459
- Id3 (inhibitor of DNA binding 3): Id3<tm1Zhu>/Id3<tm1Zhu> PMID:15485632
- Slc12a2 (solute carrier family 12, member 2): Slc12a2<tm1Ges>/Slc12a2<tm1Ges> PMID:10831596
- Aqp5 (aquaporin 5): Aqp5<tm1Ask>/Aqp5<tm1Ask> PMID:10400615; Aqp5<tm1Amn>/Aqp5<tm1Amn> PMID:11290736

Further genes annotated to more specific terms (1):
- Traf3ip2 (TRAF3 interacting protein 2)
